Organism: Rattus norvegicus
Source: MSigDB C2, Enrichment Map gene sets
Note: members projected from human orthologs

Genes (6):
Slc25a1 Mdh1 Cs Acly Slc25a11 Pc

Pathway: BIOCARTA_MALATEX_PATHWAY
